microRNA set: regulation of autophagy (GO:0010506)
Species: Homo sapiens
Database: miEAA, GO Annotations indirect mature

microRNAs (915):
hsa-miR-3908 hsa-miR-660-3p hsa-miR-154-5p hsa-miR-760 hsa-miR-4782-5p hsa-miR-6845-3p hsa-miR-6802-5p hsa-miR-6790-3p hsa-miR-4723-3p hsa-miR-548az-5p hsa-miR-4279 hsa-miR-744-3p hsa-miR-6876-3p hsa-miR-130a-3p hsa-miR-615-3p hsa-miR-4458 hsa-miR-7108-5p hsa-miR-3173-3p hsa-miR-4717-5p hsa-miR-3137 hsa-miR-4534 hsa-miR-644a hsa-miR-6890-5p hsa-miR-504-3p hsa-miR-6741-5p
hsa-miR-5587-3p hsa-miR-148b-3p hsa-miR-6864-3p hsa-miR-6881-3p hsa-miR-455-3p hsa-miR-122-3p hsa-miR-24-3p hsa-miR-4438 hsa-miR-6756-3p hsa-miR-26a-5p hsa-miR-331-3p hsa-miR-4443 hsa-miR-6760-5p hsa-miR-3689b-5p hsa-miR-3689a-3p hsa-miR-940 hsa-miR-6798-5p hsa-miR-548ah-5p hsa-miR-222-5p hsa-miR-586 hsa-miR-324-3p hsa-miR-3679-5p hsa-miR-548ae-3p hsa-miR-96-5p hsa-miR-505-3p
hsa-miR-376b-3p hsa-miR-7110-3p hsa-miR-548e-5p hsa-miR-183-5p hsa-miR-6867-5p hsa-miR-34a-5p hsa-miR-548v hsa-miR-101-5p hsa-miR-1234-3p hsa-miR-1226-3p hsa-miR-3129-5p hsa-let-7i-5p hsa-miR-6879-3p hsa-miR-5001-5p hsa-miR-330-3p hsa-miR-3921 hsa-miR-3689e hsa-let-7c-3p hsa-miR-4501 hsa-miR-4735-5p hsa-miR-134-5p hsa-miR-1299 hsa-miR-216b-5p hsa-miR-4803 hsa-miR-7111-5p
hsa-miR-30a-3p hsa-miR-155-5p hsa-miR-1295b-5p hsa-miR-3173-5p hsa-miR-6892-3p hsa-miR-5701 hsa-miR-106a-5p hsa-miR-4434 hsa-miR-6864-5p hsa-miR-590-3p hsa-miR-500b-3p hsa-miR-4795-5p hsa-miR-450b-5p hsa-miR-3609 hsa-miR-548aj-3p hsa-miR-369-3p hsa-miR-520b-3p hsa-miR-4445-3p hsa-miR-519d-3p hsa-miR-3161 hsa-miR-564 hsa-miR-194-5p hsa-miR-1244 hsa-miR-27a-5p hsa-miR-27b-3p
hsa-miR-3179 hsa-miR-16-5p hsa-miR-6737-3p hsa-miR-7973 hsa-miR-101-3p hsa-miR-7851-3p hsa-miR-515-3p hsa-miR-3688-3p hsa-miR-5189-3p hsa-miR-6868-3p hsa-miR-8055 hsa-miR-142-5p hsa-miR-4652-3p hsa-miR-625-5p hsa-miR-130b-5p hsa-miR-483-5p hsa-miR-6822-3p hsa-miR-577 hsa-miR-4763-3p hsa-miR-4508 hsa-miR-3941 hsa-miR-548d-3p hsa-miR-4757-5p hsa-miR-584-5p hsa-miR-301b-3p
hsa-miR-93-5p hsa-miR-29b-2-5p hsa-miR-6826-3p hsa-miR-4751 hsa-miR-146a-5p hsa-miR-3202 hsa-miR-7107-5p hsa-miR-4738-3p hsa-miR-548aq-3p hsa-miR-1247-5p hsa-miR-203b-3p hsa-miR-7108-3p hsa-miR-301b-5p hsa-miR-3182 hsa-miR-7848-3p hsa-miR-6771-5p hsa-miR-4775 hsa-miR-30e-3p hsa-miR-30b-5p hsa-miR-7976 hsa-miR-6870-3p hsa-miR-4257 hsa-miR-3163 hsa-miR-3665 hsa-miR-320a-3p
hsa-miR-513b-3p hsa-miR-6893-5p hsa-miR-5193 hsa-miR-765 hsa-miR-6499-3p hsa-miR-92a-2-5p hsa-miR-3689d hsa-miR-1185-2-3p hsa-miR-5087 hsa-miR-215-5p hsa-miR-580-3p hsa-miR-4645-3p hsa-miR-4684-3p hsa-miR-376c-3p hsa-miR-548bb-3p hsa-miR-520c-3p hsa-miR-3677-5p hsa-miR-6722-3p hsa-miR-936 hsa-miR-4454 hsa-miR-6873-3p hsa-miR-548g-5p hsa-miR-920 hsa-miR-146b-3p hsa-miR-939-5p
hsa-miR-4723-5p hsa-miR-6508-3p hsa-miR-3972 hsa-miR-652-3p hsa-miR-3153 hsa-miR-4635 hsa-miR-4509 hsa-miR-92b-3p hsa-miR-5011-5p hsa-miR-4638-5p hsa-miR-186-3p hsa-miR-3157-3p hsa-miR-6840-3p hsa-miR-515-5p hsa-miR-5008-3p hsa-miR-1180-5p hsa-miR-668-3p hsa-miR-570-3p hsa-miR-335-5p hsa-miR-149-3p hsa-miR-3064-5p hsa-miR-1468-3p hsa-miR-4433b-5p hsa-miR-548t-5p hsa-miR-8066
hsa-miR-6791-3p hsa-miR-4772-3p hsa-miR-766-5p hsa-miR-4272 hsa-miR-548ac hsa-miR-4492 hsa-miR-6753-3p hsa-miR-490-3p hsa-miR-345-3p hsa-miR-29c-3p hsa-miR-146a-3p hsa-miR-15a-5p hsa-miR-6504-5p hsa-miR-4481 hsa-miR-99b-5p hsa-miR-1267 hsa-miR-6888-3p hsa-miR-7158-3p hsa-miR-429 hsa-miR-4295 hsa-let-7e-5p hsa-let-7f-5p hsa-miR-17-3p hsa-miR-548u hsa-miR-4472
hsa-miR-5010-5p hsa-miR-3929 hsa-miR-543 hsa-miR-203a-3p hsa-miR-6889-3p hsa-miR-1-3p hsa-miR-1306-5p hsa-miR-6080 hsa-miR-302d-3p hsa-miR-30a-5p hsa-miR-1912-3p hsa-miR-6768-5p hsa-miR-4747-3p hsa-miR-3190-3p hsa-miR-5007-5p hsa-miR-4636 hsa-miR-509-5p hsa-miR-484 hsa-miR-1827 hsa-miR-3194-5p hsa-miR-619-5p hsa-miR-3680-3p hsa-miR-299-3p hsa-miR-19b-3p hsa-miR-374a-5p
hsa-miR-199b-3p hsa-miR-3692-3p hsa-miR-3658 hsa-miR-6874-5p hsa-miR-3120-5p hsa-miR-4794 hsa-miR-4672 hsa-miR-197-3p hsa-miR-548n hsa-miR-548f-5p hsa-miR-221-3p hsa-miR-520a-3p hsa-miR-5583-3p hsa-miR-6512-3p hsa-miR-6736-3p hsa-miR-92a-3p hsa-miR-6855-5p hsa-miR-4755-3p hsa-miR-548x-5p hsa-miR-4662a-5p hsa-miR-6793-3p hsa-miR-6741-3p hsa-miR-1247-3p hsa-miR-4707-5p hsa-miR-4668-5p
hsa-miR-1304-3p hsa-miR-5591-5p hsa-miR-135a-5p hsa-miR-4753-5p hsa-miR-664a-5p hsa-miR-4294 hsa-miR-182-5p hsa-miR-448 hsa-miR-181a-5p hsa-miR-130b-3p hsa-miR-26b-5p hsa-miR-6792-3p hsa-miR-6781-3p hsa-miR-1973 hsa-miR-103a-3p hsa-miR-548aw hsa-miR-874-3p hsa-miR-140-3p hsa-miR-216a-5p hsa-miR-4430 hsa-miR-339-5p hsa-miR-126-3p hsa-miR-212-5p hsa-miR-4799-3p hsa-miR-4262
hsa-miR-6086 hsa-miR-6721-5p hsa-miR-7109-5p hsa-miR-4796-5p hsa-miR-548q hsa-miR-6835-5p hsa-miR-5093 hsa-miR-371a-5p hsa-miR-4496 hsa-miR-3164 hsa-miR-4258 hsa-miR-6759-3p hsa-miR-6799-5p hsa-miR-5787 hsa-miR-6768-3p hsa-miR-4695-5p hsa-miR-6787-5p hsa-miR-483-3p hsa-miR-215-3p hsa-miR-6778-3p hsa-miR-361-5p hsa-miR-449a hsa-miR-4779 hsa-miR-541-5p hsa-miR-210-3p
hsa-miR-1248 hsa-miR-665 hsa-miR-5000-5p hsa-miR-181c-5p hsa-miR-363-5p hsa-miR-199a-5p hsa-miR-4527 hsa-miR-3128 hsa-miR-7151-3p hsa-miR-656-5p hsa-miR-4498 hsa-miR-15b-5p hsa-miR-4680-3p hsa-miR-125a-5p hsa-miR-363-3p hsa-miR-7157-5p hsa-miR-199a-3p hsa-miR-3183 hsa-miR-494-3p hsa-miR-106b-3p hsa-miR-1324 hsa-miR-4261 hsa-miR-4446-5p hsa-miR-595 hsa-miR-4699-5p
hsa-miR-23b-3p hsa-miR-141-5p hsa-miR-6827-5p hsa-miR-3148 hsa-miR-1303 hsa-miR-4667-3p hsa-miR-548at-5p hsa-miR-5690 hsa-miR-8082 hsa-miR-519e-3p hsa-miR-526b-5p hsa-miR-328-5p hsa-miR-4716-5p hsa-miR-8081 hsa-miR-548au-3p hsa-miR-374b-5p hsa-miR-4483 hsa-miR-3617-3p hsa-miR-375-3p hsa-miR-5006-3p hsa-miR-3170 hsa-miR-100-5p hsa-miR-6079 hsa-miR-3184-5p hsa-miR-3689f
hsa-miR-20a-5p hsa-let-7f-2-3p hsa-miR-451b hsa-miR-214-3p hsa-miR-6511a-5p hsa-miR-376a-5p hsa-miR-4709-3p hsa-miR-219a-1-3p hsa-miR-4480 hsa-miR-5695 hsa-miR-6858-3p hsa-miR-30c-5p hsa-miR-548x-3p hsa-miR-1910-3p hsa-miR-4668-3p hsa-miR-616-5p hsa-miR-6756-5p hsa-miR-221-5p hsa-miR-6720-5p hsa-miR-1202 hsa-miR-4469 hsa-miR-548aj-5p hsa-miR-4433a-5p hsa-miR-6820-3p hsa-miR-3529-3p
hsa-miR-4728-5p hsa-miR-8063 hsa-miR-196a-5p hsa-let-7c-5p hsa-miR-6131 hsa-miR-148a-3p hsa-miR-3622b-5p hsa-miR-5003-5p hsa-miR-4524b-5p hsa-miR-4735-3p hsa-miR-4649-3p hsa-miR-4308 hsa-miR-6891-5p hsa-miR-633 hsa-miR-6747-3p hsa-let-7a-5p hsa-miR-122-5p hsa-miR-5680 hsa-miR-4525 hsa-miR-6843-3p hsa-miR-5692c hsa-miR-125b-5p hsa-miR-548s hsa-miR-509-3-5p hsa-miR-3065-5p
hsa-miR-5588-5p hsa-miR-6817-3p hsa-miR-520g-3p hsa-miR-1233-5p hsa-miR-34b-3p hsa-miR-649 hsa-miR-4423-5p hsa-miR-133a-3p hsa-miR-4802-5p hsa-miR-4761-5p hsa-miR-4270 hsa-miR-6779-5p hsa-miR-5703 hsa-miR-3118 hsa-miR-193b-5p hsa-miR-4772-5p hsa-miR-3684 hsa-miR-6793-5p hsa-miR-561-3p hsa-miR-6515-3p hsa-miR-191-5p hsa-miR-4263 hsa-miR-4311 hsa-miR-4500 hsa-miR-4522
hsa-miR-548j-3p hsa-miR-6738-5p hsa-miR-5194 hsa-miR-195-5p hsa-miR-4691-5p hsa-miR-5692a hsa-miR-373-5p hsa-miR-600 hsa-miR-539-3p hsa-miR-6090 hsa-miR-3911 hsa-miR-6815-5p hsa-miR-3613-3p hsa-miR-5008-5p hsa-miR-6744-3p hsa-miR-6821-3p hsa-miR-4640-5p hsa-miR-6818-5p hsa-miR-25-3p hsa-miR-7161-5p hsa-miR-548z hsa-miR-300 hsa-miR-7109-3p hsa-miR-6727-3p hsa-miR-3926
hsa-miR-5589-5p hsa-let-7b-5p hsa-miR-548c-3p hsa-miR-4796-3p hsa-miR-424-3p hsa-miR-200a-3p hsa-miR-582-5p hsa-miR-563 hsa-miR-1185-1-3p hsa-miR-6838-5p hsa-miR-342-3p hsa-miR-362-3p hsa-miR-6752-3p hsa-miR-4781-3p hsa-let-7d-5p hsa-miR-6797-5p hsa-miR-7845-5p hsa-miR-5687 hsa-miR-185-3p hsa-miR-548ah-3p hsa-miR-1245a hsa-miR-6504-3p hsa-miR-8073 hsa-miR-4482-5p hsa-miR-4722-3p
hsa-miR-211-5p hsa-miR-4491 hsa-miR-380-5p hsa-miR-6848-3p hsa-miR-19a-3p hsa-miR-7515 hsa-miR-6503-5p hsa-miR-592 hsa-miR-605-3p hsa-miR-573 hsa-miR-3127-3p hsa-miR-6861-3p hsa-miR-3652 hsa-miR-7-5p hsa-miR-4768-3p hsa-miR-1915-5p hsa-miR-4766-3p hsa-miR-584-3p hsa-miR-4300 hsa-miR-2682-3p hsa-miR-9-5p hsa-miR-891a-3p hsa-miR-500a-5p hsa-miR-4657 hsa-miR-5692b
hsa-miR-5580-3p hsa-miR-5591-3p hsa-miR-4441 hsa-miR-3915 hsa-miR-6780a-5p hsa-miR-6728-3p hsa-miR-7157-3p hsa-miR-302a-3p hsa-miR-4701-5p hsa-miR-486-3p hsa-miR-107 hsa-miR-98-5p hsa-miR-204-5p hsa-miR-6124 hsa-miR-136-5p hsa-miR-425-5p hsa-miR-762 hsa-miR-5579-5p hsa-miR-2276-5p hsa-miR-196a-3p hsa-miR-1279 hsa-miR-125a-3p hsa-miR-1208 hsa-miR-18a-3p hsa-miR-1909-3p
hsa-miR-377-3p hsa-miR-491-3p hsa-miR-4653-5p hsa-miR-764 hsa-miR-6871-5p hsa-miR-4478 hsa-miR-3667-5p hsa-miR-7154-3p hsa-miR-663a hsa-miR-6760-3p hsa-miR-4516 hsa-miR-4658 hsa-let-7a-2-3p hsa-miR-6878-3p hsa-miR-6134 hsa-miR-548m hsa-miR-1307-3p hsa-miR-1271-5p hsa-miR-507 hsa-miR-4255 hsa-miR-4671-3p hsa-miR-3934-5p hsa-miR-372-3p hsa-miR-129-5p hsa-miR-877-3p
hsa-miR-6740-5p hsa-miR-6890-3p hsa-miR-3689b-3p hsa-miR-6888-5p hsa-miR-27a-3p hsa-miR-128-3p hsa-miR-7854-3p hsa-miR-520d-3p hsa-miR-3187-3p hsa-miR-6733-5p hsa-miR-200b-3p hsa-miR-8079 hsa-miR-1185-5p hsa-miR-8057 hsa-miR-501-5p hsa-miR-21-5p hsa-miR-4670-3p hsa-miR-6754-5p hsa-miR-1275 hsa-miR-708-5p hsa-miR-219a-5p hsa-miR-6755-5p hsa-miR-181d-5p hsa-miR-7160-5p hsa-miR-4524a-5p
hsa-miR-605-5p hsa-miR-6849-3p hsa-miR-1249-5p hsa-miR-23a-3p hsa-miR-3121-5p hsa-miR-7155-3p hsa-miR-6810-3p hsa-miR-7114-3p hsa-miR-17-5p hsa-miR-4464 hsa-miR-6799-3p hsa-miR-6795-5p hsa-miR-3666 hsa-miR-6885-3p hsa-miR-34c-5p hsa-miR-6886-3p hsa-miR-449b-5p hsa-miR-2276-3p hsa-miR-4537 hsa-miR-4310 hsa-miR-26a-1-3p hsa-miR-548al hsa-miR-200c-3p hsa-miR-3188 hsa-miR-875-3p
hsa-miR-4328 hsa-miR-744-5p hsa-miR-6801-3p hsa-miR-493-3p hsa-miR-374a-3p hsa-miR-4280 hsa-miR-497-5p hsa-miR-4758-5p hsa-miR-5187-3p hsa-miR-6769b-3p hsa-miR-6865-5p hsa-miR-296-3p hsa-miR-548b-3p hsa-miR-485-5p hsa-miR-6828-5p hsa-miR-33a-5p hsa-miR-1273h-5p hsa-miR-142-3p hsa-miR-5706 hsa-miR-4720-5p hsa-miR-526b-3p hsa-miR-4427 hsa-miR-106b-5p hsa-miR-518a-5p hsa-miR-18a-5p
hsa-miR-4267 hsa-miR-1305 hsa-miR-4718 hsa-miR-6841-5p hsa-miR-377-5p hsa-miR-6808-5p hsa-miR-4716-3p hsa-miR-6795-3p hsa-miR-5590-5p hsa-miR-493-5p hsa-miR-135a-3p hsa-miR-219b-3p hsa-miR-4744 hsa-miR-6739-5p hsa-miR-6883-5p hsa-miR-3689c hsa-miR-18b-5p hsa-miR-4755-5p hsa-miR-3672 hsa-miR-659-3p hsa-miR-6833-5p hsa-miR-4465 hsa-miR-512-3p hsa-miR-30b-3p hsa-miR-582-3p
hsa-miR-4745-5p hsa-miR-302e hsa-miR-6501-5p hsa-miR-921 hsa-miR-193b-3p hsa-miR-144-5p hsa-miR-6509-3p hsa-miR-6127 hsa-miR-1238-5p hsa-miR-5698 hsa-miR-6748-5p hsa-miR-574-5p hsa-miR-3616-5p hsa-miR-301a-3p hsa-miR-4778-5p hsa-miR-4766-5p hsa-miR-7150 hsa-miR-218-5p hsa-miR-527 hsa-miR-7107-3p hsa-miR-6891-3p hsa-miR-3133 hsa-miR-4999-5p hsa-miR-6515-5p hsa-miR-6785-5p
hsa-miR-6726-5p hsa-miR-3144-3p hsa-miR-371b-5p hsa-miR-646 hsa-miR-454-3p hsa-miR-143-5p hsa-miR-6870-5p hsa-miR-30d-3p hsa-miR-548am-3p hsa-miR-1908-5p hsa-miR-20b-3p hsa-miR-122b-5p hsa-miR-675-5p hsa-miR-30d-5p hsa-miR-4683 hsa-miR-4731-5p hsa-miR-3185 hsa-miR-3663-5p hsa-miR-4428 hsa-miR-6746-5p hsa-miR-519d-5p hsa-miR-6790-5p hsa-miR-301a-5p hsa-miR-372-5p hsa-miR-6072
hsa-miR-3606-5p hsa-miR-1255b-2-3p hsa-miR-6887-3p hsa-miR-3659 hsa-miR-3135b hsa-miR-196b-5p hsa-miR-4722-5p hsa-miR-520e-3p hsa-miR-3928-3p hsa-miR-4709-5p hsa-miR-4435 hsa-miR-30e-5p hsa-miR-6885-5p hsa-miR-3978 hsa-miR-6866-5p hsa-miR-6884-5p hsa-miR-6073 hsa-miR-6763-3p hsa-miR-183-3p hsa-miR-6847-5p hsa-miR-302f hsa-miR-1197 hsa-miR-640 hsa-miR-6825-5p hsa-miR-31-5p
hsa-miR-7106-5p hsa-miR-6770-5p hsa-miR-33a-3p hsa-miR-378a-5p hsa-miR-597-5p hsa-miR-340-5p hsa-miR-1237-3p hsa-miR-6507-5p hsa-miR-141-3p hsa-miR-432-5p hsa-miR-367-3p hsa-miR-4533 hsa-miR-1207-5p hsa-miR-150-5p hsa-miR-1253 hsa-miR-361-3p hsa-miR-6829-3p hsa-let-7g-3p hsa-miR-4511 hsa-miR-642a-5p hsa-miR-603 hsa-miR-6777-3p hsa-miR-181a-2-3p hsa-miR-302c-3p hsa-miR-124-3p
hsa-miR-205-5p hsa-miR-6884-3p hsa-miR-6128 hsa-miR-5584-5p hsa-miR-302b-3p hsa-miR-548ad-3p hsa-miR-939-3p hsa-miR-5007-3p hsa-miR-4700-3p hsa-miR-4659b-3p hsa-miR-6513-3p hsa-miR-4748 hsa-miR-8070 hsa-miR-373-3p hsa-miR-8485 hsa-miR-1277-5p hsa-miR-6771-3p hsa-miR-190a-3p hsa-miR-2861 hsa-let-7g-5p hsa-miR-663b hsa-miR-3174 hsa-miR-4781-5p hsa-miR-4731-3p hsa-miR-124-5p
hsa-miR-1293 hsa-miR-6887-5p hsa-miR-421 hsa-miR-3136-3p hsa-miR-203a-5p hsa-miR-145-5p hsa-miR-20b-5p hsa-miR-3621 hsa-miR-3612 hsa-miR-139-5p hsa-miR-4505 hsa-miR-6808-3p hsa-miR-519e-5p hsa-miR-4277 hsa-miR-545-3p hsa-miR-548h-3p hsa-miR-3130-5p hsa-miR-367-5p hsa-miR-4447 hsa-miR-6894-5p hsa-miR-423-5p hsa-miR-588 hsa-miR-6794-5p hsa-miR-506-3p hsa-miR-6757-5p
hsa-miR-99a-5p hsa-miR-29a-3p hsa-miR-4799-5p hsa-miR-548l hsa-miR-4418 hsa-miR-6506-5p hsa-miR-22-3p hsa-miR-626 hsa-miR-6773-3p hsa-miR-4778-3p hsa-miR-557 hsa-miR-4433b-3p hsa-miR-6873-5p hsa-miR-650 hsa-miR-223-3p hsa-miR-6780b-3p hsa-miR-6814-5p hsa-miR-4436b-5p hsa-miR-1537-5p hsa-miR-3689a-5p hsa-miR-552-3p hsa-miR-583 hsa-miR-6749-3p hsa-miR-938 hsa-miR-6766-5p
hsa-miR-5196-3p hsa-miR-7849-3p hsa-miR-192-5p hsa-miR-549a-3p hsa-miR-144-3p hsa-miR-181b-5p hsa-miR-6836-3p hsa-miR-6813-3p hsa-miR-329-5p hsa-miR-498-5p hsa-miR-574-3p hsa-miR-1343-5p hsa-miR-6778-5p hsa-miR-1233-3p hsa-miR-32-5p hsa-miR-4801 hsa-miR-503-5p hsa-miR-520h hsa-miR-6851-5p hsa-miR-4665-5p hsa-miR-935 hsa-miR-1296-3p hsa-miR-1276 hsa-miR-516b-5p hsa-miR-188-3p
hsa-miR-6081 hsa-miR-4659a-3p hsa-miR-5590-3p hsa-miR-555 hsa-miR-7111-3p hsa-miR-4487 hsa-miR-2467-3p hsa-miR-1976 hsa-miR-4504 hsa-miR-383-5p hsa-miR-2355-5p hsa-miR-6745 hsa-miR-140-5p hsa-miR-1914-3p hsa-miR-329-3p hsa-miR-3120-3p hsa-miR-424-5p hsa-miR-7158-5p hsa-miR-6759-5p hsa-miR-149-5p hsa-miR-4793-5p hsa-miR-571 hsa-miR-6872-3p hsa-miR-572 hsa-miR-877-5p
hsa-miR-3679-3p hsa-miR-4284 hsa-miR-33b-3p hsa-miR-219a-2-3p hsa-miR-576-5p hsa-miR-4512 hsa-miR-4312 hsa-miR-6729-3p hsa-miR-6757-3p hsa-miR-186-5p hsa-miR-8068 hsa-miR-5693 hsa-miR-4726-5p hsa-miR-1297 hsa-miR-671-5p
